GO term: maintenance of mitochondrion location
Species: Rattus norvegicus
Database: Gene Ontology annotations
Description: Any process in which a mitochondrion is maintained in a specific location within a cell and prevented from moving elsewhere.
Identifier: GO:0051659
Synonyms: maintenance of mitochondria localization
Parent terms: is a mitochondrion localization; is a maintenance of organelle location
Aspect: biological process
Evidence codes: IEA electronic annotation; ISO sequence orthology

Genes annotated directly (2):
- AABR07005775.1: involved in, IEA
- Atp2a1 (ATPase sarcoplasmic/endoplasmic reticulum Ca2+ transporting 1): involved in, ISO
